Disease: typical adult-onset autosomal dominant demyelinating leukodystrophy
Species: Xenopus laevis
Database: Alliance of Genome Resources disease annotations
Description: An adult onset demyelinating leukodystrophy characterized by autonomic abnormalities, pyramidal and cerebellar dysfunction, and symmetric demyelination of the CNS, presenting in the fourth or fifth decade of life, and that has material basis in a heterozygous tandem genomic duplication on chromosome 5q23 that results in an extra copy of the lamin B1 gene (LMNB1), but also alters regulatory sequences that affect expression of other genes.
Identifier: DOID:0060785
Synonyms: ADLD; adult-onset autosomal dominant demyelinating leukodystrophy; adult-onset autosomal dominant leukodystrophy; adult-onset leukodystrophy; autosomal-dominant or late-onset type Pelizaeus-Merzbacher disease; multiple sclerosis-like disorder
Parent terms: is a autosomal dominant disease; is a adult onset demyelinating leukodystrophy
Evidence codes: IEA electronic annotation

Associated genes (2):
- lmnb1.S (lamin B1 S homeolog): implicated via orthology, IEA based on LMNB1 (Hsa)
- lmnb1.L (lamin B1 L homeolog): implicated via orthology, IEA based on LMNB1 (Hsa)
